Organism: Homo sapiens
Source: Rat Genome Database disease ontology annotations
Evidence codes: EXP inferred from experiment; IAGP association of genotype and phenotype; ISO sequence orthology

Genes annotated directly (55):
- ADCY1 (adenylate cyclase 1): EXP from CTD PMID:16914643
- ADCY5 (adenylate cyclase 5): IAGP from ClinVar PMID:11310626
- ADCY8 (adenylate cyclase 8): EXP from CTD PMID:16914643
- ADORA2A (adenosine A2a receptor): EXP from CTD PMID:15187444
- AFG3L2 (AFG3 like matrix AAA peptidase subunit 2): IAGP from ClinVar PMID:25741868
- ATP1A3 (ATPase Na+/K+ transporting subunit alpha 3): IAGP from ClinVar PMID:24468074; IAGP from ClinVar PMID:25741868
- BCHE (butyrylcholinesterase): EXP from CTD PMID:12019200
- CALCA (calcitonin related polypeptide alpha): EXP from CTD PMID:6293644
- CCK (cholecystokinin): EXP from CTD PMID:3561887
- CNTNAP2 (contactin associated protein 2): EXP from CTD PMID:21962519
- CP (ceruloplasmin): IAGP from ClinVar PMID:16629161
- CRHR1 (corticotropin releasing hormone receptor 1): EXP from CTD PMID:19339610
- CTNNB1 (catenin beta 1): IAGP from ClinVar PMID:25741868
- DISC1 (DISC1 scaffold protein): EXP from CTD PMID:26754951
- DNAH7 (dynein axonemal heavy chain 7): IAGP from ClinVar PMID:25741868
- DRD1 (dopamine receptor D1): EXP from CTD PMID:24418703
- DRD2 (dopamine receptor D2): EXP from CTD PMID:1975278
- DRD3 (dopamine receptor D3): EXP from CTD PMID:16026479
- DRD4 (dopamine receptor D4): ISO PMID:12459514 | ameliorates, ISO PMID:11967637
- FOS (Fos proto-oncogene, AP-1 transcription factor subunit): EXP from CTD PMID:18355967
- GABBR1 (gamma-aminobutyric acid type B receptor subunit 1): EXP from CTD PMID:16990508
- GCG (glucagon): EXP from CTD PMID:9798264
- GIT1 (GIT ArfGAP 1): EXP from CTD PMID:21499268
- GRIA1 (glutamate ionotropic receptor AMPA type subunit 1): EXP from CTD PMID:18171924
- GRIA2 (glutamate ionotropic receptor AMPA type subunit 2): EXP from CTD PMID:18171924
- HTR2A (5-hydroxytryptamine receptor 2A): EXP from CTD PMID:16300424
- HTR2C (5-hydroxytryptamine receptor 2C): EXP from CTD PMID:19347958
- HTR7 (5-hydroxytryptamine receptor 7): ISO PMID:18332680
- IL2 (interleukin 2): EXP from CTD PMID:8241462
- IRF2BPL (interferon regulatory factor 2 binding protein like): IAGP from ClinVar PMID:25741868
- KCNMA1 (potassium calcium-activated channel subfamily M alpha 1): IAGP from ClinVar PMID:25741868
- KIF4A (kinesin family member 4A): IAGP from ClinVar PMID:24812067
- MAP6 (microtubule associated protein 6): EXP from CTD PMID:16046005
- MED27 (mediator complex subunit 27): IAGP from ClinVar PMID:25741868
- NDST1 (N-deacetylase and N-sulfotransferase 1): IAGP from ClinVar PMID:25741868
- NGF (nerve growth factor): EXP from CTD PMID:1661212
- NGLY1 (N-glycanase 1): IAGP from ClinVar PMID:16199547
- NPPC (natriuretic peptide C): EXP from CTD PMID:11860464
- NPS (neuropeptide S): EXP from CTD PMID:19339610
- NPY (neuropeptide Y): EXP from CTD PMID:19063928
- NTRK2 (neurotrophic receptor tyrosine kinase 2): EXP from CTD PMID:20826313
- NTS (neurotensin): EXP from CTD PMID:3748325
- NUS1 (NUS1 dehydrodolichyl diphosphate synthase subunit): IAGP from ClinVar PMID:25741868
- OXT (oxytocin/neurophysin I prepropeptide): EXP from CTD PMID:18092152
- PTCH1 (patched 1): IAGP from ClinVar PMID:25741868
- RHOBTB2 (Rho related BTB domain containing 2): IAGP from ClinVar PMID:18835386
- SBDS (SBDS ribosome maturation factor): IAGP from ClinVar PMID:12496757
- SCAF4 (SR-related CTD associated factor 4): IAGP from ClinVar PMID:25741868
- SCN2A (sodium voltage-gated channel alpha subunit 2): IAGP from ClinVar PMID:25741868
- SLC6A3 (solute carrier family 6 member 3): EXP from CTD PMID:18347339
- SMARCA4 (SWI/SNF related BAF chromatin remodeling complex subunit ATPase 4): IAGP from ClinVar PMID:25741868
- SNCG (synuclein gamma): EXP from CTD PMID:18588534
- TBC1D30 (TBC1 domain family member 30): IAGP from ClinVar PMID:25741868
- TH (tyrosine hydroxylase): EXP from CTD PMID:9822156
- TPP1 (tripeptidyl peptidase 1): IAGP from ClinVar PMID:25741868

Further genes annotated to more specific terms (3):
- PDE10A (phosphodiesterase 10A)
- PI4K2A (phosphatidylinositol 4-kinase type 2 alpha)
- ZNF142 (zinc finger protein 142)

Disease: Hyperkinesis
Excessive movement of muscles of the body as a whole, which may be associated with organic or psychological disorders.
Identifier: DOID:9002362
Synonyms: Generalized Hyperkinesia; Generalized Hyperkinesias; Hyperkinesia; Hyperkinetic Movement; Hyperkinetic Movements; Motor Hyperactivity
Parent terms: is a Dyskinesias
Child terms with annotated genes: NEURODEVELOPMENTAL DISORDER WITH HYPERKINETIC MOVEMENTS AND DYSKINESIA (1); Neurodevelopmental Disorder with Impaired Speech and Hyperkinetic Movements (1); NEURODEVELOPMENTAL DISORDER WITH HYPERKINETIC MOVEMENTS, SEIZURES, AND STRUCTURAL BRAIN ABNORMALITIES (1); Infantile-Onset Limb and Orofacial Dyskinesia (1)
